# DESI1

Organism: Homo sapiens
Source: miEAA, NPInter mature

microRNAs (49):
- hsa-miR-424-3p
- hsa-miR-744-3p
- hsa-miR-200c-3p
- hsa-miR-670-5p
- hsa-miR-365b-3p
- hsa-miR-103a-2-5p
- hsa-miR-372-3p
- hsa-miR-346
- hsa-miR-340-5p
- hsa-miR-374a-3p
- hsa-miR-6884-5p
- hsa-miR-15b-3p
- hsa-miR-520e-3p
- hsa-miR-520c-3p
- hsa-miR-665
- hsa-miR-374b-3p
- hsa-miR-6838-5p
- hsa-miR-615-3p
- hsa-miR-365a-3p
- hsa-miR-520f-3p
- hsa-miR-16-1-3p
- hsa-miR-373-3p
- hsa-miR-3184-3p
- hsa-miR-149-3p
- hsa-miR-503-5p
- hsa-miR-302a-3p
- hsa-miR-200b-3p
- hsa-miR-423-5p
- hsa-miR-340-3p
- hsa-miR-331-3p
- hsa-miR-429
- hsa-miR-370-3p
- hsa-miR-520d-5p
- hsa-miR-3064-3p
- hsa-miR-375-3p
- hsa-miR-15a-3p
- hsa-miR-410-3p
- hsa-miR-214-5p
- hsa-miR-520a-5p
- hsa-miR-302d-3p
- hsa-miR-202-3p
- hsa-miR-485-3p
- hsa-miR-302e
- hsa-miR-520b-3p
- hsa-miR-195-3p
- hsa-miR-497-3p
- hsa-miR-302b-3p
- hsa-miR-107
- hsa-miR-369-3p
